GO term: channel regulator activity
Species: Mus musculus
Database: Gene Ontology annotations
Description: Binds to and modulates the activity of a channel. A channel catalyzes energy-independent facilitated diffusion, mediated by passage of a solute through a transmembrane aqueous pore or channel.
Identifier: GO:0016247
Parent terms: is a transporter regulator activity
Child terms with annotated genes: channel inhibitor activity (54); channel activator activity (21); ion channel regulator activity (182)
Aspect: molecular function
Evidence codes: IBA biological aspect of ancestor; IEA electronic annotation; ISO sequence orthology

Genes annotated directly (5):
- Cd44 (CD44 antigen): enables, ISO (part of hyaluronan catabolic process; occurs in membrane raft; directly positively regulates sodium:proton antiporter activity) PMID:15090545
- Cnih2 (cornichon family AMPA receptor auxiliary protein 2): enables, ISO
- Cnih3 (cornichon family AMPA receptor auxiliary protein 3): enables, ISO; IEA
- Nalf1 (NALCN channel auxiliary factor 1): enables, IBA; IEA
- Snf8 (SNF8, ESCRT-II complex subunit, homolog (S. cerevisiae)): enables, IEA; ISO

Genes annotated directly: enables, IBA (7):
- Cacng2 (calcium channel, voltage-dependent, gamma subunit 2)
- Cacng3 (calcium channel, voltage-dependent, gamma subunit 3)
- Cacng4 (calcium channel, voltage-dependent, gamma subunit 4)
- Cacng5 (calcium channel, voltage-dependent, gamma subunit 5)
- Cacng7 (calcium channel, voltage-dependent, gamma subunit 7)
- Cacng8 (calcium channel, voltage-dependent, gamma subunit 8)
- Nalf2 (NALCN channel auxiliary factor 2)

Further genes annotated to more specific terms (186):
Abcc9 Actn2 Adrb2 Agt Akap9 Akt1 Amigo1 Ank2 Ank3 Ano9 Arfgap2 Arpp19 Atp2a2 Atp2a3 Atp2b4 Bcl2 Bsnd Cabp1 Cabp2 Cabp4 Cabp5 Cachd1 Cacnb1 Cacnb2 Cacnb3
Cacnb4 Cacng1 Cacng6 Calm1 Calm2 Calm3 Camk2d Cav1 Cav3 Cftr Chrna7 Clcn2 Commd1 Crisp4 Ddi2 Dlg1 Dpp10 Dpp6 Ensa Fgf11 Fgf12 Fgf13 Fgf14 Fhl1 Fkbp1a
Fkbp1b Flna Fxyd1 Fxyd2 Fxyd3 Fxyd4 Fxyd5 Fxyd6 Fxyd7 Gem Glrx Gnao1 Gnb1 Gnb2 Gnb3 Gng2 Gpd1l Gpld1 Grm2 Grm3 Grm7 Gstm7 Hpcal4 Itpr1 Kcna5
Kcnab1 Kcnab2 Kcnab3 Kcnb1 Kcnb2 Kcne1 Kcne2 Kcne3 Kcne4 Kcne5 Kcnf1 Kcng1 Kcng2 Kcng3 Kcng4 Kcnip1 Kcnip2 Kcnip3 Kcnip4 Kcnk2 Kcnmb1 Kcnmb2 Kcnmb3 Kcnmb4 Kcns1
Kcns2 Kcns3 Kcnv1 Kcnv2 Lamp1 Lamp2 Lrrc26 Lrrc38 Lrrc52 Lrrc55 Lynx1 Mcub Micu1 Micu2 Micu3 Nedd4 Nedd4l Nherf1 Nos1 Nrxn1 Nrxn2 Nrxn3 Oxsr1 Pacsin3 Pcsk9
Pde4b Pde4d Phpt1 Pias3 Prkaca Prkacb Prkcb Prkcz Prkg1 Prss30 Prss8 Ptpn3 Rack1 Rangrf Rasa3 Rem1 Rem2 Rrad Sclt1 Scn1b Scn2b Scn3b Scn4b Sgk1 Sgk2
Sgk3 Slc15a1 Slc30a1 Slc5a3 Smdt1 Snta1 Stac Stac2 Stac3 Stim1 Stim2 Stimate Sting1 Stk39 Stom Stoml1 Stoml3 Stx1a Stx7 Stx8 Sumo1 Tmc7 Tmem168 Tmprss3 Tnni3
Tspan13 Unc93a Vamp8 Vti1b Wnk1 Wnk2 Wnk3 Wnk4 Wwp2 Ywhae Ywhah
